Gene list: Extranodal Marginal Zone Lymphoma
Species: Homo sapiens
Database: Harmonizome dataset DisGeNET Gene-Disease Associations
Link: https://www.disgenet.org/browser/0/1/0/C0852451
Set type: disease
Association: gene-disease associations curated from genetic association studies
Measurement: genetic association by data aggregation from genome-wide association and other genetic association studies

Genes (23):
AGTR1, BIRC3, CARD11, CD19, CDR2, CRBN, FGF2, HOXC5, IGH, IRF4, KNTC1, KRT20, LAIR1, LOC102723407, LOC102724971, LOC105379528, MALT1, MME, MPIG6B, MS4A1, MUM1, TNFRSF8, VEGFA
